Organism: Dictyostelium discoideum
Source: Gene Ontology annotations
Aspect: molecular function
Evidence codes: IBA biological aspect of ancestor; IEA electronic annotation

Genes annotated directly (2):
- pigA (GlcNAc transferase): enables, IEA; IBA
- pigC (GlcNAc transferase): enables, IEA

GO term: phosphatidylinositol N-acetylglucosaminyltransferase activity
Catalysis of the reaction: UDP-N-acetyl-D-glucosamine + phosphatidylinositol = UDP + N-acetyl-D-glucosaminylphosphatidylinositol.
Identifier: GO:0017176
Parent terms: is a acetylglucosaminyltransferase activity
